Organism: Drosophila melanogaster
Source: FlyBase phenotype annotations (phenotypic class, or the anatomical structure affected)

Genes whose perturbation gives this phenotype (5):
- chb (chromosome bows): chb<S068607> PMID:10747094
- E2f1 (E2F transcription factor 1): E2f1<i2> PMID:12464435
- fs(1)Ya (female sterile (1) Young arrest): fs(1)Ya<2> PMID:19627584
- ida (imaginal discs arrested): ida<Δ107> (germline clone) PMID:11870214; ida<D14> (germline clone) PMID:11870214
- png (pan gu): png<3318> PMID:9247640

Phenotype: unfertilized egg
Egg that has not yet been fertilized by a sperm. An oocyte becomes an egg when it leaves the ovary by ovulation (Qazi et al., 2003). Ovulation triggers egg activation, which alters envelope permeability and causes the resumption of meiosis and translation (Qazi et al., 2003).
Identifier: FBbt:00015288
Parent terms: is a egg; is a gamete
